Organism: Danio rerio
Source: Gene Ontology annotations
Aspect: molecular function
Evidence codes: IBA biological aspect of ancestor; IEA electronic annotation; ISS sequence or structural similarity

Genes annotated directly (6):
- adgrg6 (adhesion G protein-coupled receptor G6): enables, ISS; IBA
- itgb1a (integrin subunit beta 1a): contributes to, IBA
- lgals1l1 (lectin, galactoside-binding, soluble, 1 (galectin 1)-like 1): enables, IBA
- lgals2b (galectin 2b): enables, IBA
- rpsa (ribosomal protein SA): enables, IEA
- agrn (agrin): enables, IEA

GO term: laminin binding
Binding to a laminin, a major glycoprotein constituent of the basement membrane of cells.
Identifier: GO:0043236
Parent terms: is a protein binding; is a extracellular matrix binding
